TRA2A (Homo sapiens): relations recorded in curated interaction databases

TRA2A interacts with ACE2 (BioGRID) [PMID 36057605]; ANLN (BioGRID) [PMID 31586073]; APOBEC3D (IntAct/BioGRID) [PMID 28514442, 33961781]; APOBEC3F (IntAct/BioGRID) [PMID 26186194, 28514442]; ATF1 (BioGRID) [PMID 29884807]; ATG16L1 (BioGRID) [PMID 30196744]; ATXN2 (BioGRID) [PMID 29395067]; BARD1 (BioGRID) [PMID 22990118]; BIRC3 (BioGRID) [PMID 30948266]; BMI1 (IntAct/BioGRID) [PMID 24457600, 34316702]; BRD3 (BioGRID) [PMID 30554943, 35831314]; BRD4 (BioGRID) [PMID 31239290, 32416067]; BTF3 (BioGRID) [PMID 33644029]; BTRC (BioGRID) [PMID 36199071]; BUD31 (BioGRID) [PMID 22939629]; C11orf58 (IntAct/BioGRID) [PMID 21900206]; CASC3 (IntAct/BioGRID) [PMID 26186194, 28514442, 33961781]; CDC5L (BioGRID) [PMID 22939629]; CDK2 (IntAct/BioGRID) [PMID 26496610]; CDK2AP2 (IntAct/BioGRID) [PMID 21900206]; CDK6 (IntAct/BioGRID) [PMID 22094256]; CDK8 (IntAct/BioGRID) [PMID 32707033]; CEP170 (IntAct) [PMID 35709258]; CHMP4B (BioGRID) [PMID 31586073]; CHMP4C (BioGRID) [PMID 31586073].
TRA2A interacts with CIT (BioGRID) [PMID 31586073]; CLK1 (IntAct/BioGRID) [PMID 26167880, 26186194, 28514442, 32707033, 33961781]; CLK2 (IntAct/BioGRID) [PMID 26186194, 28514442, 33961781]; CLK3 (IntAct/BioGRID) [PMID 23602568, 26186194, 28514442, 32707033, 33961781]; CNTRL (IntAct/BioGRID) [PMID 26638075]; COPS5 (IntAct/BioGRID) [PMID 21145461]; CPSF6 (BioGRID) [PMID 35271311]; CRABP1 (IntAct/BioGRID) [PMID 21900206]; CSNK1D (BioGRID) [PMID 26186194]; CSNK1E (IntAct/BioGRID) [PMID 26186194, 28514442, 33961781]; CUL3 (IntAct/BioGRID) [PMID 21145461]; CUL4B (BioGRID) [PMID 28225217]; CUL5 (IntAct/BioGRID) [PMID 21145461]; DAP3 (IntAct/BioGRID) [PMID 26186194, 28514442, 33961781]; DDRGK1 (BioGRID) [PMID 32807901]; DDX21 (BioGRID) [PMID 35271311]; DDX41 (IntAct) [PMID 25920683]; DHX15 (IntAct/BioGRID) [PMID 22365833]; DOT1L (BioGRID) [PMID 35850772]; DYRK2 (IntAct/BioGRID) [PMID 32707033]; EED (BioGRID) [PMID 24457600]; EIF4A3 (IntAct/BioGRID) [PMID 23084401]; ELAVL1 (BioGRID) [PMID 19322201]; ELAVL2 (IntAct/BioGRID) [PMID 26186194, 28514442, 33961781]; EP300 (BioGRID) [PMID 33742100].
TRA2A interacts with ESR1 (BioGRID) [PMID 33731348]; ESR2 (BioGRID) [PMID 29509190]; EWSR1 (BioGRID) [PMID 24999758]; EZH2 (BioGRID) [PMID 24457600, 36517590]; FEN1 (IntAct/BioGRID) [PMID 26496610]; FGFR2 (IntAct/BioGRID) [PMID 35384245]; FOXA1 (BioGRID) [PMID 27926873]; FUS (IntAct/BioGRID) [PMID 27460707, 29884807]; GABARAP (IntAct) [PMID 20562859]; GABARAPL1 (IntAct) [PMID 20562859]; GABARAPL2 (IntAct) [PMID 20562859]; GAPDHS (IntAct/BioGRID) [PMID 26186194, 28514442, 33961781]; GAR1 (IntAct/BioGRID) [PMID 26186194, 28514442]; GFM2 (BioGRID) [PMID 32877691]; GSPT2 (BioGRID) [PMID 33961781]; H1-6 (IntAct/BioGRID) [PMID 24981860]; H2AC11 (IntAct/BioGRID) [PMID 26186194, 28514442, 33961781]; H2AC13 (IntAct/BioGRID) [PMID 26186194, 28514442, 33961781]; H2AC15 (IntAct/BioGRID) [PMID 26186194, 28514442, 33961781]; H2AC16 (IntAct/BioGRID) [PMID 26186194, 28514442, 33961781]; H2AC17 (IntAct/BioGRID) [PMID 26186194, 28514442, 33961781]; H4C1 (BioGRID) [PMID 30804502]; H4C11 (BioGRID) [PMID 30804502]; H4C12 (BioGRID) [PMID 30804502]; H4C13 (BioGRID) [PMID 30804502].
TRA2A interacts with H4C14 (BioGRID) [PMID 30804502]; H4C15 (BioGRID) [PMID 30804502]; H4C16 (BioGRID) [PMID 30804502]; H4C2 (BioGRID) [PMID 30804502]; H4C3 (BioGRID) [PMID 30804502]; H4C4 (BioGRID) [PMID 30804502]; H4C5 (BioGRID) [PMID 30804502]; H4C6 (BioGRID) [PMID 30804502]; H4C8 (BioGRID) [PMID 30804502]; H4C9 (BioGRID) [PMID 30804502]; HDLBP (BioGRID) [PMID 36244648]; HMGB1 (IntAct/BioGRID) [PMID 29721183]; HNRNPC (BioGRID) [PMID 22939629, 33961781]; HNRNPCL1 (BioGRID) [PMID 33961781]; HNRNPH1 (BioGRID) [PMID 26760575]; HNRNPM (BioGRID) [PMID 22939629]; HNRNPU (BioGRID) [PMID 22939629]; HNRNPUL2 (BioGRID) [PMID 33961781]; HP1BP3 (BioGRID) [PMID 22939629]; HSF1 (BioGRID) [PMID 36339263]; IK (BioGRID) [PMID 22939629]; ISY1 (IntAct/BioGRID) [PMID 26186194, 28514442]; KDF1 (BioGRID) [PMID 32239614]; KDR (IntAct/BioGRID) [PMID 35384245]; KIF14 (BioGRID) [PMID 31586073].
TRA2A interacts with KIF23 (BioGRID) [PMID 31586073]; KLHL20 (BioGRID) [PMID 33961781]; LARP1 (IntAct/BioGRID) [PMID 26186194, 28514442, 33961781]; LARP1B (IntAct/BioGRID) [PMID 26186194, 28514442, 33961781]; LARP4B (BioGRID) [PMID 33961781]; LARP7 (IntAct/BioGRID) [PMID 26186194, 28514442, 29845934, 33961781]; LATS1 (BioGRID) [PMID 35941108]; LBP (BioGRID) [PMID 21988832]; LIN28A (IntAct) [PMID 34816099]; LUC7L (IntAct/BioGRID) [PMID 26186194, 28514442]; LUC7L2 (IntAct/BioGRID) [PMID 26186194, 28514442, 33961781]; MAGOH (IntAct/BioGRID) [PMID 23084401]; MAGOHB (IntAct/BioGRID) [PMID 32296183]; MAP1LC3A (IntAct) [PMID 20562859]; MAP1LC3B (IntAct) [PMID 20562859]; MAPT (IntAct) [PMID 35063084]; MEN1 (BioGRID) [PMID 35850772]; MEPCE (IntAct/BioGRID) [PMID 26186194, 28514442, 29845934, 33961781]; MERTK (IntAct/BioGRID) [PMID 35384245]; MIR1-1 (BioGRID) [PMID 28431233]; MIR1-2 (BioGRID) [PMID 28431233]; MIR106B (BioGRID) [PMID 28431233]; MIR107 (BioGRID) [PMID 28431233]; MIR122 (BioGRID) [PMID 28431233]; MIR128-1 (BioGRID) [PMID 28431233].
TRA2A interacts with MIR128-2 (BioGRID) [PMID 28431233]; MIR138-1 (BioGRID) [PMID 28431233]; MIR138-2 (BioGRID) [PMID 28431233]; MIR140 (BioGRID) [PMID 28431233]; MIR143 (BioGRID) [PMID 28431233]; MIR145 (BioGRID) [PMID 28431233]; MIR155 (BioGRID) [PMID 28431233]; MIR15A (BioGRID) [PMID 28431233]; MIR15B (BioGRID) [PMID 28431233]; MIR16-1 (BioGRID) [PMID 28431233]; MIR16-2 (BioGRID) [PMID 28431233]; MIR17 (BioGRID) [PMID 28431233]; MIR18A (BioGRID) [PMID 28431233]; MIR199A1 (BioGRID) [PMID 28431233]; MIR199A2 (BioGRID) [PMID 28431233]; MIR19A (BioGRID) [PMID 28431233]; MIR19B1 (BioGRID) [PMID 28431233]; MIR200B (BioGRID) [PMID 28431233]; MIR200C (BioGRID) [PMID 28431233]; MIR205 (BioGRID) [PMID 28431233]; MIR206 (BioGRID) [PMID 28431233]; MIR20A (BioGRID) [PMID 28431233]; MIR20B (BioGRID) [PMID 28431233]; MIR21 (BioGRID) [PMID 28431233]; MIR214 (BioGRID) [PMID 28431233].
TRA2A interacts with MIR221 (BioGRID) [PMID 28431233]; MIR222 (BioGRID) [PMID 28431233]; MIR25 (BioGRID) [PMID 28431233]; MIR29B1 (BioGRID) [PMID 28431233]; MIR29B2 (BioGRID) [PMID 28431233]; MIR29C (BioGRID) [PMID 28431233]; MIR31 (BioGRID) [PMID 28431233]; MIR34A (BioGRID) [PMID 28431233]; MIR34B (BioGRID) [PMID 28431233]; MIR34C (BioGRID) [PMID 28431233]; MIR363 (BioGRID) [PMID 28431233]; MIR429 (BioGRID) [PMID 28431233]; MIR451A (BioGRID) [PMID 28431233]; MIR7-2 (BioGRID) [PMID 28431233]; MIR7-3 (BioGRID) [PMID 28431233]; MIR9-1 (BioGRID) [PMID 28431233]; MIR9-2 (BioGRID) [PMID 28431233]; MIR92A1 (BioGRID) [PMID 28431233]; MIR93 (BioGRID) [PMID 28431233]; MIR98 (BioGRID) [PMID 28431233]; MIRLET7A1 (BioGRID) [PMID 28431233]; MIRLET7A2 (BioGRID) [PMID 28431233]; MIRLET7A3 (BioGRID) [PMID 28431233]; MIRLET7B (BioGRID) [PMID 28431233]; MIRLET7C (BioGRID) [PMID 28431233].
TRA2A interacts with MIRLET7D (BioGRID) [PMID 28431233]; MIRLET7E (BioGRID) [PMID 28431233]; MIRLET7F1 (BioGRID) [PMID 28431233]; MIRLET7G (BioGRID) [PMID 28431233]; MIRLET7I (BioGRID) [PMID 28431233]; MKRN1 (IntAct/BioGRID) [PMID 26186194, 28514442]; MKRN2 (BioGRID) [PMID 26186194]; MOV10 (IntAct/BioGRID) [PMID 26186194, 28514442, 33961781]; MRPL15 (BioGRID) [PMID 24981860]; MRPL18 (BioGRID) [PMID 24981860]; MRPL19 (BioGRID) [PMID 24981860]; MRPL21 (BioGRID) [PMID 24981860]; MRPL27 (BioGRID) [PMID 24981860]; MRPL30 (BioGRID) [PMID 33961781]; MRPL32 (BioGRID) [PMID 26186194]; MRPL34 (IntAct/BioGRID) [PMID 26186194, 28514442]; MRPL38 (BioGRID) [PMID 24981860]; MRPL39 (BioGRID) [PMID 24981860]; MRPL4 (BioGRID) [PMID 24981860]; MRPL44 (BioGRID) [PMID 24981860]; MRPL50 (BioGRID) [PMID 24981860]; MRPS10 (IntAct/BioGRID) [PMID 26186194, 28514442, 33961781]; MRPS11 (IntAct/BioGRID) [PMID 26186194, 28514442, 33961781]; MRPS14 (IntAct/BioGRID) [PMID 26186194, 28514442]; MRPS15 (IntAct/BioGRID) [PMID 26186194, 28514442, 33961781].
TRA2A interacts with MRPS18B (BioGRID) [PMID 26186194, 33961781]; MRPS18C (IntAct/BioGRID) [PMID 26186194, 28514442, 33961781]; MRPS2 (IntAct/BioGRID) [PMID 26186194, 28514442, 33961781]; MRPS21 (BioGRID) [PMID 26186194]; MRPS22 (IntAct/BioGRID) [PMID 26186194, 28514442, 33961781]; MRPS23 (IntAct/BioGRID) [PMID 26186194, 28514442, 33961781]; MRPS24 (BioGRID) [PMID 26186194, 33961781]; MRPS25 (IntAct/BioGRID) [PMID 26186194, 28514442, 33961781]; MRPS26 (IntAct/BioGRID) [PMID 26186194, 28514442, 33961781]; MRPS27 (BioGRID) [PMID 26186194]; MRPS31 (IntAct/BioGRID) [PMID 26186194, 28514442, 33961781]; MRPS33 (IntAct/BioGRID) [PMID 26186194, 28514442, 33961781]; MRPS35 (IntAct/BioGRID) [PMID 26186194, 28514442, 33961781]; MRPS5 (IntAct/BioGRID) [PMID 26186194, 28514442, 33961781]; MRPS6 (IntAct/BioGRID) [PMID 26186194, 28514442, 33961781]; MRPS7 (IntAct/BioGRID) [PMID 26186194, 28514442, 33961781]; MRPS9 (IntAct/BioGRID) [PMID 26186194, 28514442, 33961781]; MTERF3 (IntAct/BioGRID) [PMID 26186194, 28514442, 33961781]; MYC (BioGRID) [PMID 35013218, 36424410]; MYCN (BioGRID) [PMID 35013218]; NAP1L5 (BioGRID) [PMID 24981860]; NCBP3 (IntAct/BioGRID) [PMID 26186194, 28514442, 32960270]; NCOA5 (IntAct/BioGRID) [PMID 28514442]; NCSTN (BioGRID) [PMID 22939629]; NFIA (BioGRID) [PMID 22939629].
TRA2A interacts with NGRN (IntAct/BioGRID) [PMID 26186194, 28514442, 33961781]; NKAPD1 (IntAct/BioGRID) [PMID 28514442, 33961781]; NMRAL1 (BioGRID) [PMID 31796584]; NOA1 (BioGRID) [PMID 26186194]; NR2C2 (BioGRID) [PMID 30463901]; NR3C1 (BioGRID) [PMID 28611094]; NTRK1 (BioGRID) [PMID 25921289]; NUDT21 (IntAct/BioGRID) [PMID 21900206]; NUPR1 (BioGRID) [PMID 32780723]; NXF1 (BioGRID) [PMID 21988832]; OBSL1 (BioGRID) [PMID 24711643]; ODF2 (IntAct) [PMID 35709258]; OVOL2 (BioGRID) [PMID 35896951]; PABPC1 (IntAct/BioGRID) [PMID 28514442, 29395067]; PABPC4 (IntAct/BioGRID) [PMID 26186194, 28514442]; PABPC4L (IntAct/BioGRID) [PMID 26186194, 28514442, 33961781]; PABPC5 (BioGRID) [PMID 33961781]; PAIP1 (IntAct/BioGRID) [PMID 26186194, 28514442, 33961781]; PAXIP1 (BioGRID) [PMID 22990118]; PHAX (IntAct/BioGRID) [PMID 26186194, 28514442, 33961781]; PHGDH (BioGRID) [PMID 22939629]; PLEC (BioGRID) [PMID 22939629]; PLEKHA4 (BioGRID) [PMID 31091453]; PNN (IntAct/BioGRID) [PMID 26186194, 28514442, 33961781]; PPIG (IntAct/BioGRID) [PMID 26186194, 28514442, 33961781].
TRA2A interacts with PPP1CC (IntAct/BioGRID) [PMID 21382349, 30344098]; PRC1 (BioGRID) [PMID 31586073]; PRKN (BioGRID) [PMID 35256949]; PRPF3 (BioGRID) [PMID 26186194]; PRPF40A (BioGRID) [PMID 22939629]; PRPF6 (BioGRID) [PMID 22939629]; PTCD1 (IntAct/BioGRID) [PMID 26186194, 28514442, 33961781]; PTCD3 (IntAct/BioGRID) [PMID 26186194, 28514442, 33961781]; PUF60 (BioGRID) [PMID 33961781]; RAD18 (BioGRID) [PMID 31076518]; RAF1 (BioGRID) [PMID 36244648]; RALY (BioGRID) [PMID 33961781]; RB1CC1 (BioGRID) [PMID 34226595]; RBBP6 (IntAct/BioGRID) [PMID 26186194, 28514442, 33961781]; RBM25 (BioGRID) [PMID 22939629]; RBM39 (BioGRID) [PMID 28302793]; RBMX (BioGRID) [PMID 24981860]; RHOA (BioGRID) [PMID 33961781]; RNF123 (BioGRID) [PMID 29676528]; RNF2 (BioGRID) [PMID 24457600]; RNF31 (BioGRID) [PMID 27545878]; RNF4 (BioGRID) [PMID 29180619]; RNPS1 (IntAct/BioGRID) [PMID 32296183, 33961781]; RPL26L1 (IntAct/BioGRID) [PMID 26186194, 28514442, 33961781]; RPL6 (BioGRID) [PMID 26186194].
TRA2A interacts with RRP9 (IntAct/BioGRID) [PMID 26186194, 28514442, 33961781]; S100A9 (BioGRID) [PMID 22939629]; SAP18 (BioGRID) [PMID 22939629, 33961781]; SELENBP1 (IntAct/BioGRID) [PMID 21900206]; SEPTIN2 (BioGRID) [PMID 22939629]; SEPTIN7 (BioGRID) [PMID 22939629]; SF3A1 (BioGRID) [PMID 22939629]; SF3B3 (BioGRID) [PMID 22939629]; SF3B6 (BioGRID) [PMID 22939629]; SMARCB1 (BioGRID) [PMID 22939629]; SNIP1 (IntAct/BioGRID) [PMID 26186194, 28514442, 30404004, 33961781]; SNRNP70 (IntAct/BioGRID) [PMID 28514442, 29802200, 33961781]; SNRPA (BioGRID) [PMID 35271311]; SNRPC (BioGRID) [PMID 33961781, 35271311]; SNRPF (BioGRID) [PMID 35271311]; SNRPN (IntAct/BioGRID) [PMID 28514442]; SNU13 (BioGRID) [PMID 22939629]; SRP14 (BioGRID) [PMID 26186194]; SRPK2 (IntAct/BioGRID) [PMID 23602568, 26167880, 32707033, 33961781]; SRPK3 (IntAct/BioGRID) [PMID 32707033]; SRRM1 (IntAct/BioGRID) [PMID 26186194, 28514442, 33961781]; SRRM2 (IntAct/BioGRID) [PMID 26186194, 28514442]; SRRT (BioGRID) [PMID 26186194]; SRSF1 (BioGRID) [PMID 24981860, 33961781]; SRSF10 (BIND/IntAct/BioGRID/HPRD) [PMID 14765198, 22939629, 24981860, 26186194, 28514442, 33961781].
TRA2A interacts with SRSF11 (BioGRID) [PMID 33961781]; SRSF12 (IntAct/BioGRID) [PMID 26186194, 28514442, 33961781]; SRSF3 (BioGRID) [PMID 26344197]; SRSF4 (BioGRID) [PMID 24981860]; SRSF5 (BioGRID) [PMID 22939629, 33961781]; SRSF6 (BioGRID) [PMID 24981860, 26344197, 33961781]; SRSF7 (BioGRID) [PMID 26186194, 33961781]; SRSF8 (IntAct/BioGRID) [PMID 26186194, 28514442, 33961781]; SRSF9 (BioGRID) [PMID 24981860]; SSRP1 (BioGRID) [PMID 35271311]; STAU1 (BioGRID) [PMID 30948266]; STIP1 (BioGRID) [PMID 33239621]; SUZ12 (BioGRID) [PMID 24457600]; SYF2 (IntAct/BioGRID) [PMID 28514442]; TADA2A (BioGRID) [PMID 20508642]; TAF1 (BIND) [PMID 12808131]; TAF9 (IntAct) [PMID 20195357]; THRAP3 (IntAct/BioGRID) [PMID 26186194, 28514442]; TIPARP (BioGRID) [PMID 35439318]; TNIP2 (BioGRID) [PMID 27609421]; TNNT1 (IntAct/BioGRID) [PMID 21900206]; TOP1 (BioGRID) [PMID 35271311]; TP53 (BioGRID) [PMID 32807901]; TRA2B (IntAct/BioGRID) [PMID 24981860, 26186194, 28514442, 33961781]; TRIM28 (BioGRID) [PMID 29955894].
TRA2A interacts with TRIM31 (BioGRID) [PMID 34650049]; TRIM50 (BioGRID) [PMID 28431233]; TRIM67 (BioGRID) [PMID 36215168]; TRUB2 (IntAct/BioGRID) [PMID 26186194, 28514442, 33961781]; TWNK (IntAct/BioGRID) [PMID 26186194, 28514442, 33961781]; U2AF2 (IntAct/BioGRID) [PMID 26641092, 28514442, 33961781]; U2SURP (IntAct/BioGRID) [PMID 22365833]; UBE4B (BioGRID) [PMID 35669517]; UBR5 (BioGRID) [PMID 31365120]; UFL1 (BioGRID) [PMID 32807901]; UPF1 (IntAct/BioGRID) [PMID 26186194, 28514442, 33961781]; USP11 (BioGRID) [PMID 36490346]; WDR33 (IntAct/BioGRID) [PMID 26186194, 28514442, 33961781]; WWP2 (BioGRID) [PMID 31048545]; XPOT (IntAct/BioGRID) [PMID 32296183]; YTHDC1 (IntAct/BioGRID) [PMID 21988832, 26186194, 28514442, 33961781]; YWHAG (IntAct/BioGRID/HPRD) [PMID 15324660, 17353931, 28514442, 33961781]; ZBTB2 (BioGRID) [PMID 33301849]; ZC3H11A (BioGRID) [PMID 26186194]; ZC3H18 (IntAct/BioGRID) [PMID 28514442, 29298432, 33961781]; ZCCHC3 (BioGRID) [PMID 26186194]; ZFR (IntAct/BioGRID) [PMID 26186194, 28514442, 33961781]; ZNF22 (BioGRID) [PMID 26186194]; ZNF514 (IntAct/BioGRID) [PMID 24981860]; ZNF768 (BioGRID) [PMID 26186194].
TRA2A interacts with ZRANB1 (BioGRID) [PMID 35944360].